Organism: Homo sapiens
Source: miEAA, GO Annotations indirect mature

microRNAs (37):
- hsa-miR-518a-5p
- hsa-miR-527
- hsa-miR-3615
- hsa-miR-30d-3p
- hsa-miR-1238-3p
- hsa-miR-6867-5p
- hsa-miR-4455
- hsa-miR-574-5p
- hsa-miR-29c-3p
- hsa-miR-129-5p
- hsa-miR-3183
- hsa-miR-30a-3p
- hsa-miR-4691-5p
- hsa-miR-6749-3p
- hsa-miR-670-3p
- hsa-miR-6817-3p
- hsa-miR-124-3p
- hsa-miR-548an
- hsa-miR-6792-3p
- hsa-miR-642a-5p
- hsa-miR-6873-3p
- hsa-miR-29c-5p
- hsa-miR-129-1-3p
- hsa-miR-4723-3p
- hsa-miR-4328
- hsa-miR-129-2-3p
- hsa-miR-3124-3p
- hsa-miR-6872-5p
- hsa-miR-7110-3p
- hsa-miR-6769b-3p
- hsa-miR-30e-3p
- hsa-miR-16-5p
- hsa-miR-24-3p
- hsa-miR-6892-3p
- hsa-miR-2276-5p
- hsa-miR-6814-3p
- hsa-miR-4469

microRNA set: negative regulation of testicular blood vessel morphogenesis (GO:0061369)
